Pathway: 2-Methyl-3-hydroxybutyryl-CoA Dehydrogenase Deficiency
Species: Rattus norvegicus
Database: PathWhiz, Enrichment Map gene sets
Identifier: PW000061
Note: members projected from human orthologs

Genes (26):
Abat Acaa2 Acadm Acads Acadsb Acat1 Aldh2 Aldh6a1 Aox1 Auh Bcat1 Bckdha Bckdhb Dbt Dld Echs1 Hibadh Hibch Hmgcl Hmgcs2 Hsd17b10 Ivd Mccc1 Mccc2 Oxct1
Pccb
